Organism: Homo sapiens
Source: Enrichr library Orphanet Augmented 2021
Set type: genes associated with a disease
Resource: http://www.orphadata.org/

Genes (101):
- ADAMTS12 (ADAM metallopeptidase with thrombospondin type 1 motif 12)
- ADAMTS2 (ADAM metallopeptidase with thrombospondin type 1 motif 2)
- ADAMTSL1 (ADAMTS like 1)
- AMOTL2 (angiomotin like 2)
- ANGPTL2 (angiopoietin like 2)
- ANTXR1 (ANTXR cell adhesion molecule 1)
- BGN (biglycan)
- C1R (complement C1r)
- C1S (complement C1s)
- CAVIN1 (caveolae associated protein 1)
- CCDC80 (coiled-coil domain containing 80)
- CCN1 (cellular communication network factor 1)
- CCN2 (cellular communication network factor 2)
- CCN4 (cellular communication network factor 4)
- CDH11 (cadherin 11)
- COL12A1 (collagen type XII alpha 1 chain)
- COL16A1 (collagen type XVI alpha 1 chain)
- COL1A1 (collagen type I alpha 1 chain)
- COL1A2 (collagen type I alpha 2 chain)
- COL3A1 (collagen type III alpha 1 chain)
- COL4A1 (collagen type IV alpha 1 chain)
- COL4A2 (collagen type IV alpha 2 chain)
- COL5A1 (collagen type V alpha 1 chain)
- COL5A2 (collagen type V alpha 2 chain)
- COL6A1 (collagen type VI alpha 1 chain)
- COL6A2 (collagen type VI alpha 2 chain)
- COL6A3 (collagen type VI alpha 3 chain)
- CPZ (carboxypeptidase Z)
- CREB3L1 (cAMP responsive element binding protein 3 like 1)
- CSPG4 (chondroitin sulfate proteoglycan 4)
- CXCL12 (C-X-C motif chemokine ligand 12)
- DDR2 (discoidin domain receptor tyrosine kinase 2)
- DENND2B (DENN domain containing 2B)
- EDNRA (endothelin receptor type A)
- EFEMP1 (EGF-like fibulin extracellular matrix protein 1)
- EHD2 (EH domain containing 2)
- FAM114A1 (family with sequence similarity 114 member A1)
- FAP (fibroblast activation protein alpha)
- FBLIM1 (filamin binding LIM protein 1)
- FBLN1 (fibulin 1)
- FBN1 (fibrillin 1)
- FERMT2 (FERM domain containing kindlin 2)
- FIBIN (fin bud initiation factor homolog)
- FKBP10 (FKBP prolyl isomerase 10)
- FKBP9 (FKBP prolyl isomerase 9)
- FLNC (filamin C)
- FN1 (fibronectin 1)
- FNDC1 (fibronectin type III domain containing 1)
- FSTL1 (follistatin like 1)
- GJA1 (gap junction protein alpha 1)
- GLI2 (GLI family zinc finger 2)
- GLT8D2 (glycosyltransferase 8 domain containing 2)
- GNG12 (G protein subunit gamma 12)
- GPX8 (glutathione peroxidase 8 (putative))
- HSPG2 (heparan sulfate proteoglycan 2)
- IGFBP5 (insulin like growth factor binding protein 5)
- ISLR (immunoglobulin superfamily containing leucine rich repeat)
- KIRREL1 (kirre like nephrin family adhesion molecule 1)
- LAMB1 (laminin subunit beta 1)
- LMOD1 (leiomodin 1)
- LOX (lysyl oxidase)
- LOXL1 (lysyl oxidase like 1)
- LOXL2 (lysyl oxidase like 2)
- LRIG3 (leucine rich repeats and immunoglobulin like domains 3)
- LRRC15 (leucine rich repeat containing 15)
- LUM (lumican)
- MFAP2 (microfibril associated protein 2)
- MFAP4 (microfibril associated protein 4)
- MMP2 (matrix metallopeptidase 2)
- MRGPRF (MAS related GPR family member F)
- MXRA5 (matrix remodeling associated 5)
- MXRA8 (matrix remodeling associated 8)
- NFATC4 (nuclear factor of activated T cells 4)
- NID2 (nidogen 2)
- NOTCH3 (notch receptor 3)
- OLFML3 (olfactomedin like 3)
- PALLD (palladin, cytoskeletal associated protein)
- PARVA (parvin alpha)
- PCDH18 (protocadherin 18)
- PCOLCE (procollagen C-endopeptidase enhancer)
- POSTN (periostin)
- PRRX1 (paired related homeobox 1)
- PRRX2 (paired related homeobox 2)
- PTPN21 (protein tyrosine phosphatase non-receptor type 21)
- PXDN (peroxidasin)
- RHBDF1 (rhomboid 5 homolog 1)
- RND3 (Rho family GTPase 3)
- SERPINH1 (serpin family H member 1)
- SNAI2 (snail family transcriptional repressor 2)
- SRPX2 (sushi repeat containing protein X-linked 2)
- SSC5D (scavenger receptor cysteine rich family member with 5 domains)
- SULF1 (sulfatase 1)
- SVEP1 (sushi, von Willebrand factor type A, EGF and pentraxin domain containing 1)
- SYDE1 (synapse defective Rho GTPase activating protein 1)
- TEAD3 (TEA domain transcription factor 3)
- THBS2 (thrombospondin 2)
- THY1 (Thy-1 cell surface antigen)
- TNC (tenascin C)
- VASN (vasorin)
- WNT5A (Wnt family member 5A)
- YAP1 (Yes1 associated transcriptional regulator)

Gene set: Caffey disease ORPHA:1310
